Organism: Macaca mulatta
Source: Gene Ontology annotations
Aspect: biological process
Evidence codes: IEA electronic annotation

Genes annotated directly (1):
- SLC5A8 (solute carrier family 5 member 8): involved in, IEA

GO term: acetate transport
The directed movement of acetate into, out of or within a cell, or between cells, by means of some agent such as a transporter or pore.
Identifier: GO:0006846
Parent terms: is a monocarboxylic acid transport
